Organism: Homo sapiens
Source: Rat Genome Database disease ontology annotations
Evidence codes: EXP inferred from experiment; IAGP association of genotype and phenotype

Genes annotated directly (1):
- POF1B (POF1B actin binding protein): EXP from CTD; IAGP from ClinVar; IAGP from OMIM; 3 more

Disease: primary ovarian insufficiency 2B
A primary ovarian insufficiency that has material basis in mutation in the POF1B gene.
Identifier: DOID:0080859
Synonyms: POF1B-related condition; POF2B; premature ovarian failure 2B
Parent terms: is a X-linked recessive disease; is a primary ovarian insufficiency
